Transcription factor: ZFP91 (ZFP91 zinc finger protein, atypical E3 ubiquitin ligase)
Species: Homo sapiens
Database: ChEA3, Enrichr query co-occurrence library
Content: the 300 genes that most often appear with the factor in gene lists submitted for enrichment analysis

Co-occurring genes (299):
NCOA3, SERBP1, TRAF3, EPRS1, SRCAP, MBNL1, YWHAZ, POLR1G, IL6ST, SON, UBE2D3, DDR2, FEM1C, TAOK1, PDPK1, ACTR2, IQGAP1, NFAT5, FOSL2, DDX6, CPEB4, KLF6, CLTC, BHLHE40, SLC38A2,
NUCKS1, SF3B1, CTDSP2, PTEN, NUFIP2, PRNP, ITM2C, DNPEP, HIPK1, EIF4G2, LPP, DDX3X, PUM2, MAPK1, ROCK2, NFIC, LCOR, RTN4, TFRC, AHNAK, RAD23B, MRPS7, HSPD1, WNK1, BCLAF1,
ZFP36L1, CEBPB, VCL, HNRNPU, NR3C1, EFNA2, CAMSAP2, GDI2, FUBP1, AFF4, MATR3, ZNF148, NIPBL, ATF4, TRIP12, FOS, EGR1, RSBN1, KIF5B, FTH1, STAT3, MYH9, PXDN, PIK3R1, ZFHX3,
EIF5, HSPA8, STAG2, MTDH, HHAT, ITGB1, SYNCRIP, ZMIZ1, HOOK2, HNRNPA2B1, PABPC1, HSP90AA1, SP1, RAB10, IPO7, PURB, DDX17, IRF2BP2, HIPK3, HSP90AB1, CALU, HIF1A, CSDE1, PPP1CB, TBL1XR1,
E2F3, PTP4A1, TMED10, MIER1, HSPA9, ERRFI1, NSD1, NFKB1, MRPS12, CSNK1A1, MAPRE1, LMNA, G3BP1, TCF12, MARCKS, FCHO2, MAP4K4, AGO2, DDX21, SPRED1, TOP1, CDV3, OSBPL8, PRXL2A, ASH1L,
SOX4, FNIP1, DDX5, TNPO1, TNRC6B, HOOK1, DPYSL2, BTG1, NCKAP1, ETF1, SCAF11, PFKFB3, SERINC3, DDIT4, LRIG1, RAD21, ARPC2, TXNIP, ATP2A2, PRKAR2A, UHMK1, MCL1, BRWD1, ACTB, CANX,
AZIN1, YY1, NOTCH2, EIF6, STAT1, SET, MAT2A, MAPK6, TUBB2A, CDK6, PRKAR1A, PICALM, DHX15, LITAF, SH3GLB1, EP300, SMAD7, PTPN1, JUN, PPP1R15B, PTBP3, PTP4A2, ZFR, GNPDA1, WSB1,
SBNO1, MLF2, RASA1, GSK3B, CDKN1A, SRSF1, ERBIN, WAC, RBM39, KPNB1, ACTN1, CBX5, ZNF106, CAPRIN1, PAFAH1B1, NUCLEOLIN, NFIB, EIF1, TNKS2, USP34, PLPPR3, RPL3, LRRC58, LGALS1, CREB1,
ADNP, FBXW7, SLAIN2, PPP1R12A, S100A10, PPTC7, PKN1, OTUD4, DNMT1, BBX, EEF2, H3-3B, HNRNPH1, POLR1B, YWHAG, CHORDC1, AHCTF1, PKN2, KPNA4, ARID1A, YBX1, AURKB, GLS2, USP9X, DEK,
PRRC2C, KIF1B, KMT2C, SPAG9, CDK12, ZBTB20, DUSP12, KMT2A, FLNB, SUZ12, HNRNPK, AKT3, BRD2, TCF7L2, CFL1, SH3PXD2A, ADK, JAK2, SPTBN1, SGK1, SQSTM1, CLIC4, ARIH1, P4HB, LDHA,
FADS1, GATAD2B, RCC2, HSPH1, EEA1, PHACTR2, CCDC6, LARP1, RREB1, TRIB1, IVNS1ABP, VAMP3, FRYL, KLF9, BAZ2A, CSTB, EHD1, PITRM1, PDCD4, STIP1, ATP2B1, CHD1, HSPA5, CCND2, PKM,
DAG1, JMJD1C, HSP90B1, NUP153, TM9SF2, PCBP2, TTYH3, EIF4B, FOXO3, MAP3K1, PCNP, SP3, CLOCK, G3BP2, CHD4, CHD9, TPM1, CUL3, VMP1, DOCK9, MIDN, LNPEP, CNBP, FAM120A
